# TRAF2-GSTP1 complex

Organism: Homo sapiens
Source: Gene Ontology annotations
Aspect: cellular component
Evidence codes: IDA direct assay

A protein complex comprising tumor necrosis factor (TNF) receptor-associated factor 2 (TRAF2) and glutathione S-transferase pi 1 (GSTP1). This complex is thought to disrupt the TNF signaling cascade, thus down-regulating inflammatory responses.

Genes annotated directly (2):
- GSTP1 (glutathione S-transferase pi 1): part of, IDA PMID:16636664
- TRAF2 (TNF receptor associated factor 2): part of, IDA PMID:16636664

Identifier: GO:0097057
Parent terms: is a protein-containing complex
